Organism: Homo sapiens
Source: MSigDB 2026.2.Hs, WikiPathways

Members (33):
- CHUK (component of inhibitor of nuclear factor kappa B kinase complex)
- EIF2AK2 (eukaryotic translation initiation factor 2 alpha kinase 2)
- FOS (Fos proto-oncogene, AP-1 transcription factor subunit)
- IFIH1 (interferon induced with helicase C domain 1)
- IFNAR1 (interferon alpha and beta receptor subunit 1)
- IFNAR2 (interferon alpha and beta receptor subunit 2)
- IKBKB (inhibitor of nuclear factor kappa B kinase subunit beta)
- IKBKE (inhibitor of nuclear factor kappa B kinase subunit epsilon)
- IKBKG (inhibitor of nuclear factor kappa B kinase regulatory subunit gamma)
- IRF3 (interferon regulatory factor 3)
- IRF9 (interferon regulatory factor 9)
- JAK1 (Janus kinase 1)
- JUN (Jun proto-oncogene, AP-1 transcription factor subunit)
- MAP3K7 (mitogen-activated protein kinase kinase kinase 7)
- MAPK14 (mitogen-activated protein kinase 14)
- MAPK8 (mitogen-activated protein kinase 8)
- MAVS (mitochondrial antiviral signaling protein)
- MYD88 (MYD88 innate immune signal transduction adaptor)
- NFKB1 (nuclear factor kappa B subunit 1)
- NFKBIA (NFKB inhibitor alpha)
- OAS1 (2'-5'-oligoadenylate synthetase 1)
- OAS2 (2'-5'-oligoadenylate synthetase 2)
- OAS3 (2'-5'-oligoadenylate synthetase 3)
- RIGI (RNA sensor RIG-I)
- RIPK1 (receptor interacting serine/threonine kinase 1)
- STAT1 (signal transducer and activator of transcription 1)
- STAT2 (signal transducer and activator of transcription 2)
- TBK1 (TANK binding kinase 1)
- TICAM1 (TIR domain containing adaptor molecule 1)
- TLR7 (toll like receptor 7)
- TRAF3 (TNF receptor associated factor 3)
- TRAF6 (TNF receptor associated factor 6)
- TYK2 (tyrosine kinase 2)

Gene list: WP_HOST_PATHOGEN_INTERACTION_OF_HUMAN_CORONAVIRUSES_INTERFERON_INDUCTION
Host pathogen interaction of human coronaviruses interferon induction
Exact source: WP4880
